Organism: Homo sapiens
Source: Gene Ontology annotations
Aspect: biological process
Evidence codes: IBA biological aspect of ancestor; IDA direct assay; IEA electronic annotation; IMP mutant phenotype; NAS non-traceable author statement; TAS traceable author statement

Genes annotated directly (12):
- DIMT1: involved in, IMP PMID:25851604; TAS; IBA
- FBL: involved in, IDA PMID:30540930; IBA
- FBLL1: involved in, IBA
- FTSJ3 (FtsJ RNA 2'-O-methyltransferase 3): involved in, IEA; IBA
- METTL5 (methyltransferase 5, N6-adenosine): involved in, IDA PMID:3128227; IDA PMID:31328227; IDA PMID:32217665; IDA PMID:33357433; 3 more
- MRM1: involved in, IEA
- MRM2: involved in, NAS PMID:11827451; IBA
- NSUN4 (NOP2/Sun RNA methyltransferase 4): involved in, IDA PMID:23022348; TAS
- TFB1M (transcription factor B1, mitochondrial): involved in, IDA PMID:31251801; IBA; IEA
- TFB2M (transcription factor B2, mitochondrial): involved in, IBA
- TRMT112 (tRNA methyltransferase activator subunit 11-2): involved in, IDA PMID:3128227; IDA PMID:31328227; IDA PMID:35033535
- ZCCHC4 (zinc finger CCHC-type containing 4): involved in, IDA PMID:30531910; IDA PMID:31328227; IDA PMID:31695039; IDA PMID:31799605; 2 more

Complexes and other annotated entities (1):
- METTL5 (methyltransferase 5, N6-adenosine): involved in, IDA PMID:3128227; IDA PMID:31328227; IDA PMID:32217665; IDA PMID:33357433; 3 more

Further genes annotated to more specific terms (13):
- BUD23
- EMG1 (EMG1 N1-specific pseudouridine methyltransferase)
- FDXACB1 (ferredoxin-fold anticodon binding domain containing 1)
- METTL15
- METTL15P1 (methyltransferase like 15 pseudogene 1)
- MRM3
- NOP2 (NOP2 nucleolar protein)
- NOP56 (NOP56 ribonucleoprotein)
- NOP58 (NOP58 ribonucleoprotein)
- NSUN5 (NOP2/Sun RNA methyltransferase 5)
- NSUN6 (NOP2/Sun RNA methyltransferase 6)
- SNU13 (small nuclear ribonucleoprotein 13)
- SPOUT1 (SPOUT domain containing methyltransferase 1)

GO term: rRNA methylation
The posttranscriptional addition of methyl groups to specific residues in an rRNA molecule.
Identifier: GO:0031167
Parent terms: is a rRNA modification; is a RNA methylation
Child terms with annotated genes: rRNA 2'-O-methylation (8); rRNA base methylation (10)
